Organism: Homo sapiens
Source: Enrichr library Rare Diseases AutoRIF ARCHS4 Predictions
Set type: genes associated with a disease
Resource: https://amp.pharm.mssm.edu/geneshot/

Genes (200):
CYP4A11, SEC61A1, UROC1, PXDC1, SAA4, PKM, C1S, NOMO2, PLG, DLST, SQSTM1, MAPKAPK2, HDGF, AMBP, TAOK2, SMG5, MGAT1, F12, PTPA, ADRM1, C4A, LARP1, APOH, RAB35, PRPF8,
TAF15, PAH, SLC12A4, TMEM63B, SLC22A1, SZRD1, AOX1, KIF1C, ASGR2, NAGLU, CENPB, F9, CALR, HPR, FLII, PRPF19, SLC4A2, TJP2, CFH, DPYS, GYS2, SPSB1, MAFG, APOC4-APOC2, SMPD4,
ARHGEF11, BSG, FGL1, ISY1-RAB43, ALB, C9, AP3D1, SERPINC1, CLPTM1, SNX9, GTF3C1, CARM1, U2AF2, ETF1, APOA5, CFHR5, EPHX1, SLC25A47, MAP4, ERF, OGDH, NDST1, TBC1D9B, CDC42BPB, SERPINF2,
MOGS, HSD17B6, ZDHHC5, RRBP1, VCP, NOP9, EIF3C, ANKRD52, SLC39A14, LDHD, CERS2, CCAR2, F2, ILRUN, APH1A, RP5-966M1.6, AKT1S1, F11, EIF3B, SCAF1, APOC1, BLTP2, SUPT6H, CLUH, ITIH4,
CFHR4, CYP2C9, CMTR1, CFHR2, ARG1, GLUD1, RAD23B, INCENP, ORM2, FGA, EIF3A, GCN1, P4HB, MFN2, TDO2, NFE2L1, ALAS1, BAG6, GRINA, LAMP1, HPD, USP19, ANGPTL3, PTBP1, PC,
PHRF1, TFE3, GAA, HDLBP, C4BPA, TRIP10, SLC39A7, SURF4, PES1, MBL2, PLEKHM2, UPF1, C4B, ATP2A2, FTCD, LMNB2, HNRNPM, FGB, CYP2C8, AGXT, C3P1, CYFIP1, ALDH4A1, CHERP, CPB2,
HIRA, ADH1A, MAPKAP1, LRRC59, GALNT2, PPIF, RAB5C, TPD52L2, C8B, ANAPC2, USP5, ITIH1, ACO1, TEX261, C8A, CTNNA1, GANAB, POR, SDF4, CYP2E1, KHSRP, MAT1A, SENP3, PSMD3, KNG1,
MTND4P20, FUBP3, PABPC4, OSGIN1, NUCB1, ACSM5, LONP1, SRXN1, ORM1, MYBBP1A, HSPA9, NACC1, ABL1, SLCO1B1, DHX38, C1R, HPX, PROC, CD81, CHMP4B, DHX37, NOMO1, EIF4G1, STEAP3, WDR1

Set: Spinal muscular atrophy
